microRNA set: phosphatidylserine catabolic process (GO:0006660)
Species: Mus musculus
Database: miEAA, GO Annotations indirect mature

microRNAs (1):
- mmu-miR-155-5p
